Gene list: PMC10103842-DataSheet5.xlsx-ONC201 GO UP-SMIM29
Species: Homo sapiens
Database: Enrichr library Rummagene signatures
Study: PMC10103842
Set type: gene sets mined from supplementary tables of open-access papers
Resource: https://rummagene.com/

Labelled up (77):
ANKRD9, AP2S1, APAF1, APRT, ASAP1, ASPHD1, ATG14, ATG7, BACE1, CAD, CASP7, CBX1, CCND3, CDC34, CDYL, CUEDC2, CYC1, DCK, ECSIT, EMG1, GNG5, GNG5B, GNS, GPSM1, GRK2,
HES6, HSPG2, IQGAP1, IRF7, LARP7, MCRIP1, MRPS34, NCKAP5L, NDUFA3, NDUFC2, NDUFC2-KCTD14, NUDT22, PDLIM2, PEX19, PFN1, PHB2, POLD1, POR, PPP1R13B, PRPF8, PSME4, RAB40C, RAB8A, RBM33, REXO5,
RGS19, RPLP1, S100A6, SLC38A9, SNCA, SPACA9, SSBP4, TALDO1, TARBP2, TLE5, TM9SF2, TMA7, TMA7B, TMEM50A, TNIP2, TNRC18, TNS2, TSEN34, TUT1, UBE2B, UCK1, UMAD1, UROD, VPS16, VPS51,
ZBED5, ZNF146
